microRNA set: Diabetes Complications
Species: Rattus norvegicus
Database: miEAA, miRWalk Diseases mature

microRNAs (1):
rno-miR-1-3p
